Gene list: High mobility group A2
Species: Homo sapiens
Database: Enrichr library Enrichr Users Contributed Lists 2020
Set type: gene lists contributed by users
Resource: https://maayanlab.cloud/Enrichr

Genes (11):
- CXCL3 (C-X-C motif chemokine ligand 3)
- KYNU (kynureninase)
- IL6 (interleukin 6)
- PTGS2 (prostaglandin-endoperoxide synthase 2)
- CXCL1 (C-X-C motif chemokine ligand 1)
- IL1B (interleukin 1 beta)
- NFKBIA (NFKB inhibitor alpha)
- TRAF1 (TNF receptor associated factor 1)
- CSF2 (colony stimulating factor 2)
- CXCL2 (C-X-C motif chemokine ligand 2)
- BIRC3 (baculoviral IAP repeat containing 3)
